Compound: LKB1/AAK1 dual inhibitor
Species: Homo sapiens
Database: Probes & Drugs

Targets (10):
- TNIK (TRAF2 and NCK interacting kinase): biochemical pActivity 6.8
- NEK2 (NIMA related kinase 2): biochemical pActivity 6.32
- STK11 (serine/threonine kinase 11): biochemical pActivity 6.42
- PIM1 (Pim-1 proto-oncogene, serine/threonine kinase): biochemical pActivity 7.46
- BMP2K (BMP2 inducible kinase): biochemical pActivity 5.18
- GAK (cyclin G associated kinase): biochemical pActivity 5.62
- STK16 (serine/threonine kinase 16): biochemical pActivity 4.92
- AAK1 (AP2 associated kinase 1): biochemical pActivity 7.08; cellular pActivity 7.24
- AXL (AXL receptor tyrosine kinase): biochemical pActivity 6.22
- STK3 (serine/threonine kinase 3): biochemical pActivity 7.12
